# MERCURY

Organism: Homo sapiens
Source: DSigDB
Evidence: text mining of abstracts

Genes named with it (66):
- AATF (apoptosis antagonizing transcription factor): PMID 24558814, 20667596, 22162128, 20688495, 21308189, 23466093
- ABCA1 (ATP binding cassette subfamily A member 1): PMID 24840062, 22103852, 23920476, 22700419, 21373768, 21373768
- ABCC2 (ATP binding cassette subfamily C member 2): PMID 23059061, 23059061, 21266201, 21266201, 21134393, 21134393
- ACE (angiotensin I converting enzyme): PMID 19419516, 21845340, 20228412, 23429664, 24661079
- ACHE (acetylcholinesterase (Yt blood group)): PMID 24799335, 24558814, 22331394, 20012187, 23973552, 21469764
- AHR (aryl hydrocarbon receptor): PMID 21195448, 22579925, 24699180, 21843634, 20837117, 23959649
- ALB (albumin): PMID 20863154, 21427135, 24657888, 24949945, 22270591, 22683759
- ARSD (arylsulfatase D): PMID 20628441, 20056569, 24981828, 20628444, 23823984
- ATP1B1 (ATPase Na+/K+ transporting subunit beta 1): PMID 21440839, 20307147, 20541016, 24846661, 21723307, 19576259
- ATP8A2 (ATPase phospholipid transporting 8A2): PMID 22035918, 23872137, 22872126, 24940040, 22842533, 20308036
- BBS9 (Bardet-Biedl syndrome 9): PMID 22093339, 20441974, 22097794, 24845810, 21645668, 20006068
- BCR (BCR activator of RhoGEF and GTPase): PMID 22967634, 20821567, 20441934, 22468364, 24876949, 21046427
- CASP3 (caspase 3): PMID 20390873, 22420031, 21186712, 20006636, 23202902, 22909951
- CD2 (CD2 molecule): PMID 24437874, 24645446, 24853041, 24288994, 23646623, 20044150
- CDT1 (chromatin licensing and DNA replication factor 1): PMID 24155053, 22819804, 22819804, 24486881, 24486881, 24831289
- CFB (complement factor B): PMID 24877895, 21166283, 24957425, 22324148, 24332734, 24736455
- CYCS (cytochrome c, somatic): PMID 22644477, 20460735, 20298865, 22909951, 20153410
- CYLD (CYLD lysine 63 deubiquitinase): PMID 21678897, 23933289, 22629874, 21445655, 21137770, 23299982
- CYP2C8 (cytochrome P450 family 2 subfamily C member 8): PMID 23933506, 22579925, 22579925, 22792809, 24472606, 24472606
- CYREN (cell cycle regulator of NHEJ): PMID 21785620, 20876450, 24748001, 21812400, 19845565
- DDT (D-dopachrome tautomerase): PMID 19782447, 24282672, 24471055, 22225822, 22875100, 20667596
- DECR1 (2,4-dienoyl-CoA reductase 1): PMID 20519916, 22928857, 20494123, 23415682, 20810785, 19898864
- DNER (delta/notch like EGF repeat containing): PMID 22995206, 20222080, 23375995, 24332734, 22165254, 24121636
- F9 (coagulation factor IX): PMID 22580302, 22715703, 19914681, 21788063, 20601101, 24970117
- FGD1 (FYVE, RhoGEF and PH domain containing 1): PMID 24630410, 22507840, 22101063, 22217085, 21700309, 21814815
- GEM (GTP binding protein overexpressed in skeletal muscle): PMID 21290100, 22168095, 21705119, 22264922, 22959656, 24263618
- GPX1 (glutathione peroxidase 1): PMID 21427135, 22198265, 21470551, 20406676, 20526953, 21492739
- GSTK1 (glutathione S-transferase kappa 1): PMID 22248933, 21862130, 21470551, 23380703, 24607655, 20194072
- HBB (hemoglobin subunit beta): PMID 20851675, 21706086, 23238610, 22303590, 24853977, 21601843
- HEBP1 (heme binding protein 1): PMID 24801269, 20087217, 21351162, 23123460, 21643505, 23202902
- HERC2 (HECT and RLD domain containing E3 ubiquitin protein ligase 2): PMID 21838857, 19357975, 22792809, 23872045, 24604198
- HK1 (hexokinase 1): PMID 22949877, 21652719, 23771180, 23052037, 23052037
- HMOX1 (heme oxygenase 1): PMID 21813461, 22579925, 23872045, 20571879, 20571879, 21321321
- HSD17B4 (hydroxysteroid 17-beta dehydrogenase 4): PMID 24628125, 21546536, 20729726, 23734440, 24868162, 20087217
- HSPA4 (heat shock protein family A (Hsp70) member 4): PMID 20821491, 23294298, 21195448, 20541016, 23872045, 24846661
- IGHV3-16 (immunoglobulin heavy variable 3-16 (non-functional)): PMID 22381621, 24319713, 20194072, 20194072, 24696865, 23330093
- IGLL1 (immunoglobulin lambda like polypeptide 1): PMID 23410861, 22358114, 21069282, 20937921, 21868305
- IGLL3P (immunoglobulin lambda like polypeptide 3, pseudogene): PMID 23456641, 22092810, 22444062, 21671607, 18252029, 22932487
- IL4 (interleukin 4): PMID 25096472, 24089704, 21173747, 22103852, 20408894, 21793797
- IL6 (interleukin 6): PMID 21628964, 25096472, 21173747, 23742082, 24010298, 21868305
- INS (insulin): PMID 23317264, 24089704, 23639570, 23747404, 24898714, 23790456
- KRT6B (keratin 6B): PMID 24135976, 24624369, 21416140, 21465285, 22142904, 23735895
- KSR1 (kinase suppressor of ras 1): PMID 24074349, 20803105, 21751007, 21469764, 20701539, 20853188
- LDHA (lactate dehydrogenase A): PMID 19892448, 21612987, 22413763, 21038687, 23973552, 21340575
- LNPEP (leucyl and cystinyl aminopeptidase): PMID 21911425, 22683699, 21038687, 20307147, 21424224, 19576259
- LYZ (lysozyme): PMID 20063358, 21122864, 21774479, 23058986, 22683699, 25063103
- MPO (myeloperoxidase): PMID 20361322, 23164623, 24209320, 20655143, 20970192, 21227573
- MTNR1B (melatonin receptor 1B): PMID 22456936, 20143455, 19357975, 20450053, 20349027, 23827881
- MTR (5-methyltetrahydrofolate-homocysteine methyltransferase): PMID 20186178, 22068727, 22438029, 20498442, 23799061, 20588228
- PAH (phenylalanine hydroxylase): PMID 24401096, 20859820, 21549399, 24995638, 22218187, 20045551
- PKD1P2 (polycystin 1, transient receptor potential channel interacting pseudogene 2): PMID 22519120, 24494484, 23421140, 23780699, 20519916, 20393701
- PLXNA3 (plexin A3): PMID 21998776, 20232247, 23561073, 23571228, 20691969, 24727293
- PON2 (paraoxonase 2): PMID 21786069, 22490277, 24682159, 24682159, 21543280
- PRDX2 (peroxiredoxin 2): PMID 21967774, 20601101, 22819804, 21534641, 24604198
- PRDX5 (peroxiredoxin 5): PMID 22888199, 21168431, 22198265, 24816296, 24748221, 24459674
- REXO1L1P (REXO1 like 1, pseudogene): PMID 21168431, 21871720, 21492739, 24488555, 22366895, 23925892
- RHO (rhodopsin): PMID 25056093, 20574416, 24911398, 24013579, 23253911
- ROS1 (ROS proto-oncogene 1, receptor tyrosine kinase): PMID 21176941, 21492739, 24029552, 20417223, 21195143, 20006636
- SHBG (sex hormone binding globulin): PMID 21455115, 23078461, 24628125, 20729726, 24326147, 23734440
- SLC7A1 (solute carrier family 7 member 1): PMID 21927790, 21862130, 21862130, 20184147, 21470551, 24555655
- SOD1 (superoxide dismutase 1): PMID 21787624, 23369933, 22715711, 23780566, 24703731, 24529004
- TNF (tumor necrosis factor): PMID 21906657, 23436168, 20417223, 20176347, 20562055, 21868305
- TP53 (tumor protein p53): PMID 24845809, 21491862, 20005328, 20187631, 24921406, 23483238
- TPM3 (tropomyosin 3): PMID 21518240, 21798283, 24155053, 23827881, 22233731, 22233731
- TRAPPC9 (trafficking protein particle complex subunit 9): PMID 22542225, 21524785, 21842901, 22225823, 22372609, 21136288
- TXN (thioredoxin): PMID 21168431, 22198265, 24816296, 24816296, 23747404, 23747404
